Organism: Candida albicans SC5314
Source: Gene Ontology annotations
Aspect: molecular function
Evidence codes: IBA biological aspect of ancestor

Genes annotated directly: enables, IBA (6):
- CAALFM_C300950CA (peptidylprolyl isomerase)
- CYP1 (peptidylprolyl isomerase)
- CPR6 (peptidylprolyl isomerase)
- CYP5 (peptidylprolyl isomerase family protein)
- CPR3 (peptidylprolyl isomerase)
- CAALFM_C305550CA (uncharacterized protein)

GO term: cyclosporin A binding
Binding to cyclosporin A, a cyclic undecapeptide that contains several N-methylated and unusual amino acids.
Identifier: GO:0016018
Parent terms: is a binding
